Organism: Gallus gallus
Source: Gene Ontology annotations
Aspect: biological process
Evidence codes: IEA electronic annotation

Genes annotated directly (1):
- SHH (sonic hedgehog): involved in, IEA

GO term: positive regulation of mesenchymal cell proliferation involved in ureter development
Any process that activates or increases the frequency, rate or extent of mesenchymal cell proliferation involved in ureter development.
Identifier: GO:2000729
Parent terms: is a positive regulation of mesenchymal cell proliferation; is a positive regulation of developmental process
Regulates: positively regulates mesenchymal cell proliferation involved in ureter development
